# ZNF48 (zinc finger protein 48)

Organism: Homo sapiens
Source: ChEA3 tissue library, prostate
Content: genes co-expressed with the factor in samples of this tissue

Co-expressed genes (300):
RNF40, ZNF668, RAB35, DDX54, TUFM, CIAPIN1, SAMD1, BSG, SNRNP25, MIF4GD, PHF23, CDC34, TSEN34, POLRMT, MRM1, THAP11, RPUSD1, WDR18, SARS2, TMEM250, IFI27L1, MRPL28, LLGL1, CD2BP2, TRAF7,
SIRT6, TSSK6, RBM42, PSMD3, TBCB, SLC27A4, TBL3, PAFAH1B3, POLR2E, PMPCA, CTU2, CFL1, NOC4L, DDX28, CHMP1A, THOP1, SPATA2L, CFAP119, ELP5, ZNF768, ZMYND19, PELP1, KLF16, LMNB2, WDR5,
TSSC4, ERAL1, FANCA, ZNF408, TEDC2, NAT14, MCRS1, RPUSD2, SLX9, TAF6L, SAC3D1, NAIF1, MSRB1, MTA2, SSNA1, PXMP2, MBD3, TCF3, TEDC1, ELAC2, SENP3, POLR2C, GJD3, GIT1, DVL2,
NELFB, TRAF2, SLC25A1, HPS6, TUBB4B, DUS3L, TRIM28, NCLN, KATNB1, NUTF2, ZNF319, CCDC137, ECI1, PTGES2, RITA1, PPP4C, ABHD15, BORCS6, METTL1, NAXE, UCK1, RILP, WRAP53, BCKDK, UBL7,
PARD6A, ESYT1, TIGD3, ZNF764, GSS, FAM171A2, PIGS, MPDU1, SPSB2, KCTD17, VPS18, LRRC61, DHCR7, ASPNAT, TP53I13, PRPF19, PSMC3, EIF5A, MRPL4, NDUFV1, CNTROB, DCAF15, USP5, PTBP1, ALYREF,
MCM5, ADRM1, GPANK1, LRRC20, LRFN4, ZNHIT2, UBE2S, DNLZ, ZNF689, SGTA, CCNE1, SAE1, GPS1, FBXL15, POLD1, MRM2, ANAPC11, STOML2, RTN4R, CCT7, NUBP2, PPM1G, PSMD4, GTF3C5, RUVBL2,
CCNF, DYNC2I2, ABHD8, PPP1CA, NLRX1, MRPL2, MAPK3, SNRPB, FLII, ACADS, COX4I1, DHX37, NABP2, SLC4A2, HDDC3, RALY, WDR46, YJU2, HDGF, NSUN5, MEPCE, SMARCB1, CBARP, BYSL, ALG1,
EFTUD2, IRAK1, UNG, UBQLN4, RIC8A, VPS72, SF3B2, FANCG, CCAR2, MRPL11, ZNF787, MRPL38, SYNGR3, CDH24, MRPS34, ZNF598, CSNK1G2, THAP7, VARS2, PIP4P1, TSEN54, GPR137, PGAM5, URM1, CDT1,
SPINDOC, HMBS, DBNDD1, RPL8, KCTD5, ZFYVE19, MEN1, PSMD8, CHTF8, PPP2R5D, IPO4, CCT3, PRMT5, MYPOP, RCE1, ENTR1, PRPSAP2, NLE1, B3GAT3, APEX1, AGPAT2, MVK, PSMC4, ADAM11, VKORC1,
CDPF1, ADISSP, BTBD6, PLEKHJ1, COG4, FPGS, TSR3, KBTBD4, COASY, MIEF2, POP7, FXR2, PSMB6, RAE1, TWNK, MRPS12, RNF34, GRHPR, AURKB, TBC1D10B, SRSF9, PFAS, CDK4, SRGAP2D, YIF1A,
MARS1, TAF6, NELFE, ZNF777, TEAD4, TRIM65, SDHAF1, EMC8, TACO1, XRCC6, SF3B4, PKMYT1, DLST, TACC3, PAXX, NETO2, CD320, LSM7, DDX56, SNAP47, MCM2, TPI1, HSD17B10, ZNF74, DGCR6L,
HSD3B7, PUF60, RNPEP, HINT2, DOHH, MAP2K2, RANGAP1, MRPL12, DCTPP1, TIMM44, CLPP, U2AF2, CDR2L, RFC2, SPOUT1, CTB-50L17.10, NMRAL1, DNAAF5, SNX17, ITPK1, APRT, ALDOA, DCPS, RPS2, SLC35B2
